RXRG (retinoid X receptor gamma)
Homo sapiens, ChEA3 tissue library, colon

Content: genes co-expressed with the factor in samples of this tissue

Co-expressed genes (300):
TIMM10B, ATP5PO, HGH1, RP11-1021N1.1, PCSK1N, RP11-599B13.6, TMEM11, SPIN2B, SPDEF, ABI3, HIC1, KRTCAP2, ARV1, PRMT7, TYROBP, RABAC1, OCEL1, PCDH19, MAIP1, AGK, PTGER2, RP5-862P8.3, DHRSX, CIAPIN1, HSD17B1,
LEMD3, SLC25A38, WDR48, FDX1, ATG5, PMS2P7, ZSWIM4, CCL2, BLNK, SPTSSA, FXYD1, SIGIRR, DHRS7B, PRRT3, TFF3, HEATR3, RBM42, TMEM238L, MED30, RWDD3, ECRG4, GSTP1, MPC1, ATP6V1G1, CHMP2B,
EFNA4, RAB19, P2RY6, MED29, FAM120AOS, SIK3, COMMD5, SPSB1, MRPS6, TSPAN7, KLHL32, POLR3GL, GFRA3, MGST2, GEMIN7, RBM45, PRIMPOL, IGHMBP2, MTCO1P15, HMGN5, TMX2-CTNND1, DEGS2, ACOX3, C8orf88, FMOD,
SERPINA6, PRR34, NOXO1, POLD4, ACBD3, LTC4S, TMPRSS4, TMEM185A, ZNF771, METTL25, DEDD, NDUFB2, ELMO3, TMEM126A, CRBN, SLC52A3, LAMTOR1, TM9SF1, CLVS1, SMIM22, THAP7, PABPN1, TEFM, TAB1, CLEC3B,
SSBP2, DPP3, RCE1, TLDC2, PIP4P2, FAAH, SCFD1, RMDN2, RABL3, CIDECP1, TMEM42, U2AF1, IL2RG, UNK, WDR20, HSD17B10, CCL8, SMPDL3A, TECR, IMP3, MFSD6L, PLA2G10, TSPO, COMMD3-BMI1, HMGN3,
PDE6G, PLSCR1, TMEM25, POLE4, SLC25A5, ANXA2P2, MARK2, BOLA2B, CD58, ZXDA, SLC7A4, TANGO2, ALKBH3, MT1A, DECR2, ATP6V1F, RP11-16L9.1, HSPE1, C16orf89, PDCL, GAPDHP40, RBKS, CHADL, TMA16, P2RY10,
NCK1, DMRTA1, SNAPC5, TPM3P1, IGFALS, BCKDHA, DYNLT2B, CCL7, HCFC1R1, GOLGA2P10, CTSC, MTCO2P12, NDUFA12, NCBP2AS2, EIF1, SLC38A12, FRMD1, GAPDHP2, WFDC2, DHRS7, ABCC6P1, NDRG2, LXN, CSTF1, VPS37B,
PNPLA7, SKIDA1, BOLA2, CREB3L4, THAP3, IL9R, CTB-50L17.14, TMEM131L, CYP39A1, CASP9, RAB6C-AS1, IL31RA, VRK3, FEV, PMS2P4, CXCR3, ZFP3, ERICH1, NRXN1, CISD1, TUBAL3, RRAS, IKBKB, LMBRD1, RAB11B,
MED31, SLC26A6, FAM117A, MICOS13, ING2, C15orf61, R3HCC1L, PLEKHB1, ALG3, CDK2AP2, TM4SF5, BCL2L2-PABPN1, SLC25A20, GAPDHP70, RPF1, SSR3, RPP25, SOX30, ACTR3C, GLYCTK, LRRC47, HSP90AB4P, GAPDHP63, SENP8, TMEM238,
KRT84, SP2, RNF181, SLC35E4, MRPS18C, BRMS1, RNASE1, COX16, MS4A4A, SFN, SUPT5H, FOXE3, FOXS1, LAD1, YWHAZP4, HINT2, AUP1, RP11-43F13.1, PEX11G, MEF2D, CKLF, GZMA, NOG, TMED9, KRT18P34,
NALF1, ZNF767P, PPIC, IP6K2, EPDR1, MRPL32, C11orf24, CTD-2006C1.13, ARMCX4, GGT6, LSM2, BTD, FCER1G, PPIB, GPR108, CRHBP, RP5-878I13.1, DPAGT1, PIK3R4, KRT8P43, COX7B, AC091633.2, ZDHHC13, RPL36AL, ACAA2,
SLC35F2, PPWD1, RTN1, CIB1, LNX1, CNGA1, C5orf15, TZMP1, HMX2, COX17, LHPP, NUDT8, CCDC107, ANKRD39, UQCR10, AIF1, TMEM171, NXPE2, SMUG1, RFX6, MAP10, RNLS, MRPL48, PCMT1, TCEA1
